Organism: Drosophila melanogaster
Source: Gene Ontology annotations
Aspect: biological process
Evidence codes: IDA direct assay

Genes annotated directly (1):
- sturkopf (sturkopf): involved in, IDA PMID:30917324

Further genes annotated to more specific terms (3):
- AstA (Allatostatin A)
- AstC (Allatostatin C)
- Mip (Myoinhibiting peptide precursor)

GO term: negative regulation of juvenile hormone metabolic process
Any process that stops, prevents, or reduces the frequency, rate or extent of the chemical reactions and pathways involving juvenile hormone.
Identifier: GO:0045928
Synonyms: down regulation of juvenile hormone metabolic process; down-regulation of juvenile hormone metabolic process; downregulation of juvenile hormone metabolic process; negative regulation of juvenile hormone metabolism
Parent terms: is a negative regulation of hormone metabolic process; is a negative regulation of isoprenoid metabolic process
Regulates: negatively regulates juvenile hormone metabolic process
Child terms with annotated genes: negative regulation of juvenile hormone biosynthetic process (3)
